microRNA set: CELF5
Species: Homo sapiens
Database: miEAA, NPInter mature

microRNAs (20):
hsa-miR-10a-3p, hsa-miR-138-2-3p, hsa-miR-145-3p, hsa-miR-196a-3p, hsa-miR-196b-3p, hsa-miR-224-3p, hsa-miR-30a-3p, hsa-miR-30b-3p, hsa-miR-30c-1-3p, hsa-miR-30d-3p, hsa-miR-30e-3p, hsa-miR-324-3p, hsa-miR-342-3p, hsa-miR-4254, hsa-miR-4299, hsa-miR-485-3p, hsa-miR-522-3p, hsa-miR-575, hsa-miR-577, hsa-miR-620
